Disease: microcephaly and chorioretinopathy 1
Species: Homo sapiens
Database: Alliance of Genome Resources disease annotations
Description: A syndrome that is characterized by delayed psychomotor development and visual impairment, often accompanied by short stature and has material basis in homozygous or compound heterozygous mutation in the TUBGCP6 gene.
Identifier: DOID:0080105
Synonyms: MCCRP1; MICROCEPHALY AND CHORIORETINOPATHY, AUTOSOMAL RECESSIVE, 1; microcephaly and chorioretinopathy with or without mental retardation; Microcephaly and Chorioretinopathy with or without Mental Retardation, Autosomal Recessive; microcephaly with chorioretinopathy, autosomal recessive; TUBGCP6-RELATED CONDITION
Parent terms: is a autosomal recessive disease; is a Microcephaly and Chorioretinopathy
Evidence codes: IAGP association of genotype and phenotype

Associated genes (1):
- TUBGCP6 (tubulin gamma complex component 6): implicated, IAGP
